Prdx3
Mus musculus, miEAA, NPInter mature

microRNAs (14):
mmu-miR-138-5p, mmu-miR-1933-3p, mmu-miR-1958, mmu-miR-291a-3p, mmu-miR-294-3p, mmu-miR-295-3p, mmu-miR-302a-3p, mmu-miR-302b-3p, mmu-miR-302d-3p, mmu-miR-335-3p, mmu-miR-383-5p, mmu-miR-467b-3p, mmu-miR-539-3p, mmu-miR-877-3p
